Set: mbd5
Organism: Homo sapiens
Source: Harmonizome dataset GeneRIF Biological Term Annotations
Set type: biological term
Association: gene-biological term associations from literature-supported statements describing functions of genes
Measurement: association by literature curation
methyl-CpG binding domain protein 5. This gene encodes a member of the methyl-CpG-binding domain (MBD) family. The MBD consists of about 70 residues and is the minimal region required for a methyl-CpG-binding protein binding specifically to methylated DNA. In addition to the MBD domain, this protein contains a PWWP domain (Pro-Trp-Trp-Pro motif), which consists of 100-150 amino acids and is found in numerous proteins that are involved in cell division, growth and differentiation. Mutations in this gene cause mental retardation autosomal dominant type 1. Haploinsufficiency of this gene is associated with a syndrome involving microcephaly, intellectual disabilities, severe speech impairment, and seizures. Alternatively spliced transcript variants have been found, but their full-length nature is not determined. [provided by RefSeq, Mar 2010] (NCBI Entrez Gene Database, 55777)

Genes (2):
- MBD6 (methyl-CpG binding domain protein 6)
- MBD5 (methyl-CpG binding domain protein 5)
